Organism: Homo sapiens
Source: CellMarker 2.0
Tissue: Adrenal gland
Condition: Neuroblastoma

Marker genes (6):
- CD14 (CD14 molecule): experiment (PMID 34493726)
- CD163 (CD163 molecule): experiment (PMID 34493726)
- CD300A (CD300a molecule): experiment (PMID 34493726)
- CD84 (CD84 molecule): experiment (PMID 34493726)
- CD86 (CD86 molecule): experiment (PMID 34493726)
- CSF1R (colony stimulating factor 1 receptor): experiment (PMID 34493726)

Cell type: Macrophage, Adrenal gland, Neuroblastoma
Cell Ontology: CL:0000235
Papers: Single-nuclei transcriptomes from human adrenal gland reveal distinct cellular identities of low and high-risk neuroblastoma tumors. Nature communications 2021 (PMID 34493726)
